SACM1L (Homo sapiens): relations recorded in MSigDB transcription factor motif sets

SACM1L has its expression controlled by E4F1; LEF1; VSX1.